Glycerol (HMDB00131)
Homo sapiens, Enrichr library HMDB Metabolites

Set type: enzymes and proteins linked to a metabolite
Resource: http://www.hmdb.ca/downloads

Genes (22):
ADH1A, ADH1B, ADH1C, ADH5, ADH7, AKR1A1, AKR1B1, ANXA3, CPT1A, CPT1B, CPT2, GK, GK2, GK3, GK5, GLA, GLB1, GYPB, LCT, LIPE, LPL, MGLL
